Organism: Homo sapiens
Source: PanelApp Australia gene panels (green: diagnostic grade; amber: borderline; red: low evidence)

Genes on the panel (118):
- JAK2 (Janus kinase 2): green, (monoallelic; Erythrocytosis, somatic, 133100; Familial polycythemia MONDO:0001115, JAK2-related) PMID:27389715 PMID:38629639
- HBG1 (hemoglobin subunit gamma 1): green, (monoallelic; Fetal haemoglobin quantitative trait locus 1, 141749) PMID:26500940
- SUPT5H (SPT5 homolog, DSIF elongation factor subunit): green, (monoallelic; Erythrocyte disorder, MONDO:0044347, SUPT5H-related) PMID:40159794 PMID:36945604
- A4GALT (alpha 1,4-galactosyltransferase (P1PK blood group)): green, (biallelic; A4GALT-congenital disorder of glycosylation MONDO:0100587) PMID:12823750 PMID:15142124
- VPS4A (vacuolar protein sorting 4 homolog A): green, (monoallelic; CIMDAG syndrome MIM# 619273) PMID:33186543 PMID:33186545
- SPTB (spectrin beta, erythrocytic): green, (both monoallelic and biallelic; Spherocytosis, type 2 MIM# 616649; Elliptocytosis-3 MIM# 617948) PMID:8226774 PMID:3276733
- GCLC (glutamate-cysteine ligase catalytic subunit): green, (biallelic; Haemolytic anaemia due to gamma-glutamylcysteine synthetase deficiency, MIM# 230450) PMID:10515893 PMID:28571779
- HK1 (hexokinase 1): green, (biallelic; Haemolytic anaemia due to hexokinase deficiency, MIM# 235700) PMID:7655856 PMID:12393545
- GSS (glutathione synthetase): green, (biallelic; Haemolytic anaemia due to glutathione synthetase deficiency, MIM# 231900) PMID:8896573 PMID:31198081
- RPL18 (ribosomal protein L18): amber, (monoallelic; Diamond-Blackfan anaemia 18, MIM# 618310) PMID:28280134 PMID:32075953
- NHP2 (NHP2 ribonucleoprotein): red, (biallelic; Dyskeratosis congenita, autosomal recessive 2, MIM# 613987) PMID:18523010 PMID:31985013
- CYB5R3 (cytochrome b5 reductase 3): green, (biallelic; Methaemoglobinaemia, type I and II, MIM# 250800) PMID:18318771 PMID:15921385
- EPO (erythropoietin): green, (both monoallelic and biallelic; Erythrocytosis, familial, 5, MIM#	617907; Diamond-Blackfan anaemia-like, MIM#	617911) PMID:27651169 PMID:29514032
- RACGAP1 (Rac GTPase activating protein 1): green, (biallelic; Anaemia, congenital dyserythropoietic, type IIIb, autosomal recessive	619789) PMID:34818416
- RPL15 (ribosomal protein L15): green, (monoallelic; Diamond-Blackfan anaemia 12, MIM# 615550) PMID:23812780 PMID:29599205
- THRA (thyroid hormone receptor alpha): green, (monoallelic; Hypothyroidism, congenital, nongoitrous, 6, MIM# 614450)
- SEC23B (SEC23 homolog B, COPII component): green, (biallelic; Dyserythropoietic anaemia, congenital, type II , MIM#224100) PMID:19561605 PMID:19621418
- SPTA1 (spectrin alpha, erythrocytic 1): green, (both monoallelic and biallelic; Elliptocytosis-2 MIM# 130600; Pyropoikilocytosis MIM# 266140) PMID:1679439 PMID:3940543
- TSR2 (TSR2 ribosome maturation factor): red, (x-linked; Diamond-Blackfan anemia 14 with mandibulofacial dysostosis, MIM# 300946) PMID:20301769 PMID:24942156
- DHFR (dihydrofolate reductase): green, (biallelic; Megaloblastic anaemia due to dihydrofolate reductase deficiency, MIM# 613839) PMID:21310277 PMID:21310276
- YARS2 (tyrosyl-tRNA synthetase 2): green, (biallelic; Myopathy, lactic acidosis, and sideroblastic anaemia 2 MIM# 613561; sideroblastic anaemia) PMID:23918765 PMID:22504945
- RPL11 (ribosomal protein L11): green, (monoallelic; Diamond-Blackfan anemia 7, MIM# 612562; MONDO:0012938) PMID:19061985 PMID:23812780
- PGK1 (phosphoglycerate kinase 1): green, (x-linked; Phosphoglycerate kinase 1 deficiency MIM# 300653) PMID:16740138 PMID:6412025
- HBD (hemoglobin subunit delta): green, (monoallelic; Thalassaemia, delta-; Thalassaemia due to Hb Lepore) PMID:27630894 PMID:25490067
- GLRX5 (glutaredoxin 5): green, (biallelic; Anaemia, sideroblastic, 3, pyridoxine-refractory, MIM# 616860) PMID:20364084 PMID:25342667
- HBB (hemoglobin subunit beta): green, (both monoallelic and biallelic; Thalassemia, beta, MIM# 613985; Sickle cell anaemia, MIM# 603903) PMID:20067565 PMID:23637309
- SLC19A1 (solute carrier family 19 member 1): amber, (biallelic; Megaloblastic anemia, folate-responsive, MIM#	601775) PMID:32276275 PMID:36745868
- PKLR (pyruvate kinase L/R): green, (biallelic; Adenosine triphosphate, elevated, of erythrocytes, MIM# 102900; Pyruvate kinase deficiency, MIM# 266200) PMID:8664896 PMID:14014643
- ATP11C (ATPase phospholipid transporting 11C (ATP11C blood group)): green, (x-linked; X-linked congenital hemolytic anemia, MONDO:0060455) PMID:41523080 PMID:40869043
- NDUFB11 (NADH:ubiquinone oxidoreductase subunit B11): green, (x-linked; X-linked sideroblastic anaemia) PMID:27488349
- RPS27 (ribosomal protein S27): red, (monoallelic; Diamond-Blackfan anemia 17, MIM# 617409) PMID:25424902 PMID:23718193
- SBDS (SBDS ribosome maturation factor): green, (biallelic; Shwachman-Diamond syndrome, MIM# 260400)
- RPL35A (ribosomal protein L35a): green, (monoallelic; Diamond-Blackfan anaemia 5, MIM# 612528) PMID:18535205 PMID:32241839
- NT5C3A (5'-nucleotidase, cytosolic IIIA): green, (biallelic; Anaemia, haemolytic, due to UMPH1 deficiency, MIM# 266120) PMID:11369620 PMID:12714505
- TF (transferrin): green, (biallelic; Atransferrinaemia MIM# 209300; iron overload) PMID:8187613 PMID:1862777
- HBG2 (hemoglobin subunit gamma 2): green, (monoallelic; Fetal haemoglobin quantitative trait locus 1, MIM# 141749; Cyanosis, transient neonatal, MIM# 613977) PMID:26500940
- C1GALT1C1 (C1GALT1 specific chaperone 1): green, (x-linked; Tn polyagglutination syndrome, somatic	MIM#300622) PMID:18537974 PMID:16251947
- SLC30A10 (solute carrier family 30 member 10): green, (biallelic; Dystonia/Parkinsonism, Hypermanganesemia, Polycythemia, and Chronic Liver Disease Hypermanganesemia with dystonia, polycythemia, and cirrhosis, 613280) PMID:22341972 PMID:22341971
- GSR (glutathione-disulfide reductase): amber, (biallelic; Haemolytic anaemia due to glutathione reductase deficiency, MIM# 618660) PMID:8533822 PMID:17185460
- AK1 (adenylate kinase 1): green, (biallelic; Haemolytic anaemia due to adenylate kinase deficiency, MIM# 612631) PMID:28211224 PMID:2542324
- FTCD (formimidoyltransferase cyclodeaminase): amber, (biallelic; Glutamate formiminotransferase deficiency MIM# 229100) PMID:12815595 PMID:29178637
- AMMECR1 (AMMECR nuclear protein 1): green, (x-linked; Midface hypoplasia, hearing impairment, elliptocytosis, and nephrocalcinosis, MIM# 300990) PMID:27811305 PMID:28089922
- KLF1 (KLF transcription factor 1): green, (both monoallelic and biallelic; Dyserythropoietic anaemia, congenital, type IV, MIM# 613673; MONDO:0013355) PMID:21055716 PMID:33339573
- BPGM (bisphosphoglycerate mutase): green, (both monoallelic and biallelic (but biallelic mutations cause a more severe disease form); Erythrocytosis, familial, 8, MIM#	222800) PMID:1421379 PMID:27651169
- TPI1 (triosephosphate isomerase 1): green, (biallelic; Haemolytic anaemia due to triosephosphate isomerase deficiency MIM# 615512; chronic haemolytic anaemia) PMID:11698297 PMID:9338582
- NMNAT3 (nicotinamide nucleotide adenylyltransferase 3): red, (biallelic; Familial hemolytic anemia, MONDO:0003689)
- TRNT1 (tRNA nucleotidyl transferase 1): green, (biallelic; Sideroblastic anaemia with B-cell immunodeficiency, periodic fevers, and developmental delay, MIM# 616084) PMID:25193871 PMID:23553769
- XK (X-linked Kx blood group antigen, Kell and VPS13A binding protein): green, (x-linked; McLeod syndrome with or without chronic granulomatous disease MIM# 300842; absence of red blood cell Kx antigen) PMID:17683354 PMID:11761473
- RPS17 (ribosomal protein S17): green, (monoallelic; Diamond-Blackfan anaemia 4, MIM# 612527) PMID:17647292 PMID:22045982
- RPS26 (ribosomal protein S26): green, (monoallelic; Diamond-Blackfan anemia 10, MIM# 613309; MONDO:0013217) PMID:24942156 PMID:20116044
- PFKM (phosphofructokinase, muscle): green, (biallelic; Glycogen storage disease VII, MIM# 232800) PMID:7513946 PMID:2140573
- LPIN2 (lipin 2): green, (biallelic; Majeed syndrome, MIM# 609628; Chronic recurrent multifocal osteomyelitis with congenital dyserythropoietic anaemia) PMID:15994876 PMID:33993107
- RPS28 (ribosomal protein S28): green, (monoallelic; Diamond Blackfan anaemia 15 with mandibulofacial dysostosis, MIM# 606164) PMID:20301769 PMID:24942156
- CDAN1 (codanin 1): green, (biallelic; Dyserythropoietic anaemia, congenital, type Ia, 224120) PMID:16098079 PMID:12434312
- HBA2 (hemoglobin subunit alpha 2): green, (both monoallelic and biallelic; Thalassemia, alpha-, MIM# 604131; Heinz body anaemia, MIM# 140700) PMID:2050764
- HSPA9 (heat shock protein family A (Hsp70) member 9): green, (monoallelic; Anaemia, sideroblastic, 4, MIM# 182170) PMID:26491070
- RPL9 (ribosomal protein L9): amber, (monoallelic; Diamond Blackfan anaemia) PMID:29114930 PMID:20116044
- CUBN (cubilin): green, (biallelic; Imerslund-Grasbeck syndrome 1, MIM# 261100) PMID:17285242 PMID:15024727
- ANK1 (ankyrin 1): green, (both monoallelic and biallelic (but biallelic mutations cause a more severe disease form); Spherocytosis, type 1, MIM# 182900) PMID:7883994 PMID:9590147
- SLC19A2 (solute carrier family 19 member 2): green, (biallelic; Thiamine-responsive megaloblastic anaemia syndrome, MIM# 249270) PMID:10391221 PMID:10978358
- RHAG (Rh associated glycoprotein): green, (both monoallelic and biallelic; Anaemia, haemolytic, Rh-null, regulator type MIM# 268150; Overhydrated hereditary stomatocytosis MIM#185000) PMID:30990901 PMID:28470789
- RPS10 (ribosomal protein S10): green, (monoallelic; Diamond-Blackfan anaemia 9, MIM# 613308) PMID:20116044 PMID:23718193
- EPB41 (erythrocyte membrane protein band 4.1): green, (both monoallelic and biallelic; Elliptocytosis-1, MIM# 611804) PMID:8423235 PMID:1430200
- SLC14A1 (solute carrier family 14 member 1 (Kidd blood group)): green, (biallelic; Familial haemolytic anaemia, MONDO:0003689, SLC14A1-related; [Blood group, Kidd], MIM#111000) PMID:28065763 PMID:27834480
- ALDOA (aldolase, fructose-bisphosphate A): green, (biallelic; Glycogen storage disease XII , MIM#611881) PMID:8598869 PMID:7331996
- RPS7 (ribosomal protein S7): green, (monoallelic; Diamond-Blackfan anaemia 8, MIM# 612563; MONDO:0012939) PMID:19061985 PMID:23718193
- RPL31 (ribosomal protein L31): amber, (monoallelic; Diamond Blackfan anaemia) PMID:25424902 PMID:25042156
- MTRR (5-methyltetrahydrofolate-homocysteine methyltransferase reductase): green, (biallelic; Homocystinuria-megaloblastic anaemia, cbl E type, MIM# 236270) PMID:12555939 PMID:15714522
- AMN (amnion associated transmembrane protein): green, (biallelic; Imerslund-Grasbeck syndrome 2, MIM# 618882) PMID:12590260 PMID:15024727
- CYB5A (cytochrome b5 type A): amber, (biallelic; Methemoglobinaemia and ambiguous genitalia MIM#250790) PMID:8168836 PMID:20080843
- PIEZO1 (piezo type mechanosensitive ion channel component 1 (Er blood group)): green, (monoallelic; Dehydrated hereditary stomatocytosis with or without pseudohyperkalaemia and/or perinatal oedema, MIM# 194380; Erythrocytosis) PMID:22529292 PMID:21944700
- STEAP3 (STEAP3 metalloreductase): red, (both monoallelic and biallelic; Severe congenital hypochromic anemia with ringed sideroblasts, MONDO:0014094) PMID:22031863 PMID:25515317
- SLC2A1 (solute carrier family 2 member 1): green, (monoallelic; Stomatin-deficient cryohydrocytosis with neurologic defects MIM# 608885; delayed psychomotor development, seizures, cataracts, pseudohyperkalaemia) PMID:22492876 PMID:21791420
- POLE (DNA polymerase epsilon, catalytic subunit): red, (biallelic; MONDO:0002254 syndromic disease)
- RPL5 (ribosomal protein L5): green, (monoallelic; Diamond-Blackfan anemia 6, MIM# 612561; MONDO:0012937) PMID:19061985
- CBLIF (cobalamin binding intrinsic factor): green, (biallelic; Intrinsic factor deficiency, MIM# 261000) PMID:15738392 PMID:14576042
- HSCB (HscB mitochondrial iron-sulfur cluster cochaperone): amber, (biallelic; Anaemia, sideroblastic, 5	619523) PMID:32634119
- RPL17 (ribosomal protein L17): green, (monoallelic; Diamond-Blackfan anaemia 22, MIM# 621262) PMID:39088281
- ABCG8 (ATP binding cassette subfamily G member 8): green, (biallelic; Sitosterolemia 1, MIM# 210250) PMID:34304999 PMID:33907061
- ALAS2 (5'-aminolevulinate synthase 2): green, (x-linked; Anaemia, sideroblastic, 1, MIM# 300751) PMID:10029606 PMID:7949148
- PUS1 (pseudouridine synthase 1): green, (biallelic; Myopathy, lactic acidosis, and sideroblastic anaemia 1, MIM# 600462) PMID:25227147 PMID:17056637
- RHCE (Rh blood group CcEe antigens): green, (biallelic; Rh-null disease, amorph type, MIM# 617970) PMID:9657766 PMID:16271106
- SLC4A1 (solute carrier family 4 member 1 (Diego blood group)): green, (both monoallelic and biallelic; Cryohydrocytosis MIM# 185020; Distal renal tubular acidosis 4 with haemolytic anaemia MIM# 611590) PMID:1722314 PMID:16227998
- ABCG5 (ATP binding cassette subfamily G member 5): green, (biallelic; Sitosterolaemia 2, MIM# 618666) PMID:34304999 PMID:33907061
- MTR (5-methyltetrahydrofolate-homocysteine methyltransferase): green, (biallelic; Homocystinuria-megaloblastic anaemia, cblG complementation type, MIM# 250940) PMID:8968736 PMID:8968737
- HBA1 (hemoglobin subunit alpha 1): green, (both monoallelic and biallelic; Thalassemias, alpha-, MIM# 604131; Heinz body anemias, alpha-, MIM# 140700) PMID:2050764
- KIF23 (kinesin family member 23): amber, (monoallelic; Anaemia, congenital dyserythropoietic, type IIIA 105600) PMID:23570799 PMID:33159567
- VHL (von Hippel-Lindau tumor suppressor): green, (biallelic; Erythrocytosis, familial, 2, MIM#	263400) PMID:12844285 PMID:21454469
- CD59 (CD59 molecule (CD59 blood group)): green, (biallelic; Haemolytic anaemia, CD59-mediated, with or without immune-mediated polyneuropathy, MIM# 612300) PMID:1382994 PMID:24382084
- CDIN1 (CDAN1 interacting nuclease 1): green, (biallelic; Dyserythropoietic anaemia, congenital, type Ib, MIM# 615631) PMID:29031773 PMID:23716552
- SLC11A2 (solute carrier family 11 member 2): green, (biallelic; Anaemia, hypochromic microcytic, with iron overload 1 MIM#206100) PMID:16160008 PMID:16439678
- GPI (glucose-6-phosphate isomerase): green, (biallelic; Haemolytic anaemia, nonspherocytic, due to glucose phosphate isomerase deficiency, MIM# 613470) PMID:8499925 PMID:9856489
- RPS24 (ribosomal protein S24): green, (monoallelic; Diamond-Blackfan anaemia 3, MIM# 610629) PMID:17186470 PMID:23812780
- ATRX (ATRX chromatin remodeler): green, (x-linked; ATR-X-related syndrome MONDO:0016980) PMID:19444090 PMID:17579672
- BPNT1 (3'(2'), 5'-bisphosphate nucleotidase 1): green, (biallelic; Megaloblastic anaemia MONDO:0001700, BPNT1-related) PMID:42166360
- EPB42 (erythrocyte membrane protein band 4.2): green, (biallelic; Spherocytosis, type 5, MIM# 612690) PMID:12176912 PMID:7772513
- RPL26 (ribosomal protein L26): green, (monoallelic; Diamond-Blackfan anaemia 11, MIM# 614900) PMID:22431104 PMID:39268718
- EGLN1 (egl-9 family hypoxia inducible factor 1): green, (monoallelic; Erythrocytosis, familial, 3, MIM#	609820) PMID:19092153 PMID:16407130
- RPS29 (ribosomal protein S29): amber, (monoallelic; Diamond-Blackfan anaemia 13, MIM# 615909) PMID:24829207
- SH2B3 (SH2B adaptor protein 3): amber, (other; Erythrocytosis, somatic, MIM#	133100) PMID:34349782 PMID:23812944
- GATA1 (GATA binding protein 1): green, (x-linked; Thrombocytopenia, X-linked, with or without dyserythropoietic anaemia, MIM# 300367; Haemolytic anaemia due to elevated adenosine deaminase, MIM# 301083) PMID:30228860 PMID:24766296
- EPAS1 (endothelial PAS domain protein 1): green, (monoallelic; Erythrocytosis, familial, 4, MIM# 611783; Hereditary anaemia, MONDO:0016624, EPAS1-related) PMID:18184961 PMID:18378852
- KCNN4 (potassium calcium-activated channel subfamily N member 4): green, (monoallelic; Dehydrated hereditary stomatocytosis 2, MIM# 616689) PMID:26148990 PMID:26198474
- G6PD (glucose-6-phosphate dehydrogenase): green, (x-linked; Haemolytic anaemia, G6PD deficient (favism), MIM# 300908) PMID:18177777
- TMPRSS6 (transmembrane serine protease 6): green, (biallelic; Iron-refractory iron deficiency anaemia MIM# 206200; Iron malabsorption) PMID:18408718 PMID:8596229
- LARS2 (leucyl-tRNA synthetase 2, mitochondrial): amber, (biallelic; Hydrops, lactic acidosis, and sideroblastic anaemia MIM# 617021) PMID:26537577 PMID:32442335
- COX4I2 (cytochrome c oxidase subunit 4I2): red, (biallelic; Exocrine pancreatic insufficiency, dyserythropoietic anemia, and calvarial hyperostosis, MIM#612714) PMID:19268275 PMID:22730437
- SLC25A38 (solute carrier family 25 member 38): green, (biallelic; Anaemia, sideroblastic, 2, pyridoxine-refractory, MIM# 205950) PMID:19412178
- DKC1 (dyskerin pseudouridine synthase 1): red, (x-linked; Dyskeratosis congenita, X-linked 305000; Hoyeraal-Hreidarsson Syndrome) PMID:31269755 PMID:26951492
- RPS19 (ribosomal protein S19): green, (monoallelic; Diamond-Blackfan anaemia 1, MIM# 105650; MONDO:0007110) PMID:9988267 PMID:10590074
- GPX1 (glutathione peroxidase 1): red, (biallelic; Haemolytic anaemia due to glutathione peroxidase deficiency MIM#614164) PMID:1131421 PMID:476008
- ABCB7 (ATP binding cassette subfamily B member 7): green, (x-linked; Anaemia, sideroblastic, with ataxia, MIM# 301310) PMID:11843825 PMID:4045952
- UMPS (uridine monophosphate synthetase): green, (biallelic; Orotic aciduria MIM# 258900; megaloblastic anaemia) PMID:9042911 PMID:33489760
- ADA2 (adenosine deaminase 2): green, (biallelic; Vasculitis, autoinflammation, immunodeficiency, and haematologic defects syndrome, MIM# 615688) PMID:24552284 PMID:24552285
- EPOR (erythropoietin receptor): green, (monoallelic; [Erythrocytosis, familial, 1], MIM#	133100) PMID:8506290 PMID:9292543
- SF3B1 (splicing factor 3b subunit 1): red, (other; Myelodysplastic syndrome, somatic MIM# 614286) PMID:28188970 PMID:21995386
- RPL27 (ribosomal protein L27): amber, (monoallelic; Diamond-Blackfan anaemia 16, MIM# 617408) PMID:25424902 PMID:38988374
- TCN2 (transcobalamin 2): green, (biallelic; Transcobalamin II deficiency MIM# 275350; Decreased Ig levels) PMID:10518276 PMID:7849710

Panel: Red cell disorders
This panel contains genes associated with red cell disorders, including anaemias and erythrocytosis. Please refer to the Bone Marrow Failure panel if there is suspicion of pancytopaenia, and to the Diamond Blackfan Anaemia panel if specific features of DBA are present. With thanks to Genomics England PanelApp/NHS Genomic Medicine Service for the original design of this panel.
Parent terms: is a Haematological disorders
